Congenital Mesoblastic Nephroma
Homo sapiens, DisGeNET, all sources

UMLS: C1332965
Class: Neoplastic Process

Score 0.3 or more (2):
ETV6 NTRK3

Score below 0.1, mostly text-mined (40):
- NRAS (NRAS proto-oncogene, GTPase)
- BRAF (B-Raf proto-oncogene, serine/threonine kinase)
- IGF2 (insulin like growth factor 2)
- CD6 (CD6 molecule)
- TP53 (tumor protein p53)
- ACTA2 (actin alpha 2, smooth muscle)
- ACTB (actin beta)
- CCND1 (cyclin D1)
- CALD1 (caldesmon 1)
- CD34 (CD34 molecule)
- CDKN1A (cyclin dependent kinase inhibitor 1A)
- CTNNB1 (catenin beta 1)
- EGFR (epidermal growth factor receptor)
- EWSR1 (EWS RNA binding protein 1)
- GPC3 (glypican 3)
- KIT (KIT proto-oncogene, receptor tyrosine kinase)
- MC1R (melanocortin 1 receptor)
- MDM2 (MDM2 proto-oncogene)
- KMT2A (lysine methyltransferase 2A)
- MYC (MYC proto-oncogene, bHLH transcription factor)
- NAB2 (NGFI-A binding protein 2)
- NGFR (nerve growth factor receptor)
- ABCB1 (ATP binding cassette subfamily B member 1)
- PMCH (pro-melanin concentrating hormone)
- POU5F1 (POU class 5 homeobox 1)
- PTH (parathyroid hormone)
- RAF1 (Raf-1 proto-oncogene, serine/threonine kinase)
- SMARCA1 (SNF2 related chromatin remodeling ATPase 1)
- STAT6 (signal transducer and activator of transcription 6)
- TFE3 (transcription factor binding to IGHM enhancer 3)
- THBS1 (thrombospondin 1)
- WT1 (WT1 transcription factor)
- PAX8 (paired box 8)
- TBC1D9 (TBC1 domain family member 9)
- EIF3K (eukaryotic translation initiation factor 3 subunit K)
- EML4 (EMAP like 4)
- SLC12A9 (solute carrier family 12 member 9)
- FRMD7 (FERM domain containing 7)
- POU5F1P3 (POU class 5 homeobox 1 pseudogene 3)
- POU5F1P4 (POU class 5 homeobox 1 pseudogene 4)
